Toll receptor ligand protein activation cascade
Drosophila melanogaster, Gene Ontology annotations

A protein activation cascade that generates the active Toll receptor ligand and consists of the cascade of enzymatic reactions initiated by extracellular recognition factors, leading to the cleavage of the inactive form of spatzle family of ligands.

Identifier: GO:0160032
Parent terms: is a protein activation cascade
Aspect: biological process
Evidence codes: IDA direct assay; IEA electronic annotation; IGI genetic interaction; IMP mutant phenotype

Genes annotated directly (23):
- CtsK1 (Cathepsin K1): involved in, IDA PMID:29452635; IMP PMID:39819219
- ea (easter): involved in, IDA PMID:11296245; IMP (part of dorsal/ventral axis specification) PMID:12421704; IMP PMID:1425342; IGI with Spn27A (part of dorsal/ventral axis specification) PMID:14654000; 3 more
- gd (gastrulation-defective): involved in, IDA PMID:11296245; IGI with Spn27A (part of dorsal/ventral axis specification) PMID:14654000; IGI with pip PMID:1739964; IGI with Tl PMID:1739964; 2 more
- GNBP-like3 (GNBP-like 3): involved in, IMP PMID:38175756
- GNBP1 (Gram-negative bacteria binding protein 1): involved in, IMP (part of defense response to Gram-negative bacterium) PMID:14684822; IGI with PGRP-SA, SPE PMID:16399077; IGI with PGRP-SA, grass PMID:18724373; IGI with PGRP-SA, modSP (part of defense response to Gram-positive bacterium) PMID:19590012; 1 more
- GNBP3 (Gram-negative bacteria binding protein 3): involved in, IGI with spz PMID:17190605; IGI with grass PMID:18724373; IGI with modSP (part of defense response to fungus) PMID:19590012; IMP PMID:38175756
- grass (Gram-positive Specific Serine protease): involved in, IMP PMID:16631589; IMP (part of defense response to Gram-positive bacterium; part of defense response to fungus) PMID:18724373; IMP PMID:18724373; IGI with modSP (part of defense response to Gram-positive bacterium) PMID:19590012; 2 more
- Hayan (hayan): involved in, IGI with psh PMID:31018123; IDA PMID:37319131; IEA
- modSP (modular serine protease): involved in, IGI with PGRP-SA, GNBP1, SPE, grass (part of defense response to Gram-positive bacterium) PMID:19590012; IGI with psh PMID:26843333; IMP (part of defense response to Gram-positive bacterium) PMID:26843333; IMP PMID:26843333; 1 more
- MP1 (Melanization Protease 1): involved in, IDA PMID:37319131
- ndl (nudel): involved in, IDA PMID:11296245; IMP PMID:9477324; IMP PMID:9735365
- PGRP-SA (Peptidoglycan recognition protein SA): involved in, IMP (part of defense response to Gram-negative bacterium) PMID:14684822; IGI with SPE, GNBP1 PMID:16399077; IGI with grass, GNBP1 PMID:18724373; IGI with GNBP1, modSP (part of defense response to Gram-positive bacterium) PMID:19590012
- PGRP-SC1a (Peptidoglycan recognition protein SC1a): involved in, IMP PMID:16407137; IMP PMID:26513145
- PGRP-SC1b (Peptidoglycan recognition protein SC1b): involved in, IMP PMID:16407137; IMP PMID:26513145
- PGRP-SC2 (Peptidoglycan recognition protein SC2): involved in, IMP PMID:26513145
- pip (pipe): involved in, IMP (part of dorsal/ventral axis specification) PMID:14654000; IMP PMID:20605458
- psh (persephone): involved in, IGI with nec PMID:12098703; IGI with SPE PMID:16399077; IGI with GNBP3 PMID:17190605; IGI with grass PMID:18724373; 12 more
- snk (snake): involved in, IDA PMID:11296245; IGI with Spn27A (part of dorsal/ventral axis specification) PMID:14654000; IGI with Tl PMID:1739964; IMP PMID:9477324
- SPE (Spatzle-Processing Enzyme): involved in, IDA (part of innate immune response) PMID:16399077; IMP PMID:16631589; IDA PMID:16996061; IMP (part of defense response to fungus) PMID:18724373; 5 more
- sphe (spheroide): involved in, IMP PMID:16631589; IMP PMID:29211760
- sphinx1 (sphinx1): involved in, IMP PMID:16631589
- sphinx2 (sphinx2): involved in, IMP PMID:16631589
- spirit (Serine Protease Immune Response Integrator): involved in, IMP PMID:16631589

Genes annotated directly: involved in, IEA (6):
- CG1299 (uncharacterized protein)
- CG30371 (uncharacterized protein)
- CG30375 (uncharacterized protein)
- CG3700 (uncharacterized protein)
- CG4927 (uncharacterized protein)
- teq (Tequila)
